Gene list: positive regulation of cell cycle (GO:0045787)
Species: Caenorhabditis elegans
Database: WormEnrichr library Coexpression Predicted GO Biological Process 2018
Set type: genes predicted for the term from their co-expression with genes already linked to it

Genes (49):
act-2 air-1 ari-1.4 bath-41 bath-42 bub-3 cdk-1 cdl-1 cpna-3 cyb-1 cyb-2.2 cyk-4 dscc-1 dvc-1 efl-1 fem-3 fsn-1 gld-3 lag-1 let-49 lin-53 lin-54 mcm-10 mcm-7 meg-1
mei-1 mex-6 mrg-1 nasp-2 npp-18 npp-19 pcn-1 pie-1 pig-1 plk-1 pos-1 puf-6 rad-51 ran-1 rfc-3 scc-1 spn-4 ssup-72 tbp-1 tdpt-1 tsp-12 ubc-9 wee-1.3 zen-4
